Organism: Homo sapiens
Source: DSigDB
Evidence: ChEMBL activity

Targets (3):
- RXRA (retinoid X receptor alpha)
- GAA (alpha glucosidase): Potency 35481.3 nM
- CNR2 (cannabinoid receptor 2)

Compound: Honokiol
